microRNA set: GO0042923 neuropeptide binding
Species: Mus musculus
Database: miEAA, miRWalk GO mature

microRNAs (6):
mmu-miR-24-3p mmu-miR-17-5p mmu-miR-19b-3p mmu-miR-9-5p mmu-miR-324-3p mmu-miR-301b-3p
